Curated Gene Ontology annotations of one organism
Evidence codes: ISS sequence or structural similarity

membrane (cellular component, GO:0016020)
- rho (Rhodopsin): located in, ISS

photoreceptor disc membrane (cellular component, GO:0097381)
- rho: located in, ISS

plasma membrane (cellular component, GO:0005886)
- rho: located in, ISS

G protein-coupled opsin signaling pathway (biological process, GO:0016056)
- rho: involved in, ISS

absorption of visible light (biological process, GO:0016038)
- rho: involved in, ISS

transducin-mediated opsin signaling pathway (biological process, GO:0141190)
- rho: involved in, ISS

11-cis retinal binding (molecular function, GO:0005502)
- rho: enables, ISS

G protein-coupled photoreceptor activity (molecular function, GO:0008020)
- rho: enables, ISS

Organism: Chelon saliens
